Human immunodeficiency virus type 1 (BRU ISOLATE): curated Gene Ontology annotations
Source: UniProt-GOA
Evidence codes: EXP inferred from experiment; IC inferred by curator; IDA direct assay; IEP expression pattern; IPI physical interaction; ISS sequence or structural similarity; NAS non-traceable author statement

host cell Golgi membrane (cellular component, GO:0044178)
- nef (Protein Nef): located in, EXP PMID:19781555

host cell nucleus (cellular component, GO:0042025)
- vpr (Protein Vpr): located in, EXP PMID:9817747

host cell plasma membrane (cellular component, GO:0020002)
- nef: located in, EXP PMID:19781555
- gag (Gag polyprotein): located in, ISS
- gag-pol (Gag-Pol polyprotein): located in, ISS
- env (Envelope glycoprotein gp160): located in, ISS

virion membrane (cellular component, GO:0055036)
- gag: located in, ISS

ATPase binding (molecular function, GO:0051117)
- nef: enables, IPI with UniProtKB:Q9UI12 PMID:11179428

CD4 receptor binding (molecular function, GO:0042609)
- nef: enables, IPI with UniProtKB:P01730 PMID:7831289

MHC class I protein binding (molecular function, GO:0042288)
- nef: enables, IPI with UniProtKB:P04439 PMID:12414957

SH3 domain binding (molecular function, GO:0017124)
- nef: enables, EXP PMID:9351809; enables, IPI with UniProtKB:P06241 PMID:9351809; enables, IPI with UniProtKB:P07948 PMID:7859737

calmodulin binding (molecular function, GO:0005516)
- nef: enables, IPI with UniProtKB:P0DP23 PMID:15632291; enables, IPI with UniProtKB:P0DP25 PMID:15632291; enables, IPI with UniProtKB:P0DP24 PMID:15632291

peptidase activator activity (molecular function, GO:0016504)
- nef: enables, IDA (has input UniProtKB:O14734) PMID:9299485

protein binding (molecular function, GO:0005515)
- nef: enables, IPI with UniProtKB:P08631 PMID:18042718; enables, IPI with UniProtKB:Q9BXS5 PMID:14691137; enables, IPI with UniProtKB:P53618 PMID:10199403
- rev (Protein Rev): enables, IPI with UniProtKB:P52292 PMID:9405152; enables, IPI with UniProtKB:Q14974 PMID:9405152
- gag: enables, IPI with UniProtKB:Q6SSD8 (occurs in plasma membrane) PMID:21543480
- vpr: enables, IPI with UniProtKB:Q9Y4B6-3 PMID:17314515
- tat (Protein Tat): enables, IPI with UniProtKB:O60563 (occurs in nucleus) PMID:21220424; enables, IPI with UniProtKB:Q9UBN7 (occurs in cytoplasm) PMID:21220424

protein kinase binding (molecular function, GO:0019901)
- nef: enables, IPI with UniProtKB:P06239 PMID:8794306; enables, IPI with UniProtKB:P15498 PMID:10394361; enables, IPI with UniProtKB:P04049 PMID:9624170

regulatory region RNA binding (molecular function, GO:0001069)
- tat: enables, IPI with RNAcentral:URS000071DF2D_576904 PMID:10206951

signaling receptor binding (molecular function, GO:0005102)
- nef: enables, IPI with UniProtKB:P10747 PMID:11285224

thioesterase binding (molecular function, GO:0031996)
- nef: enables, IPI with UniProtKB:O14734 PMID:9153233

clathrin-dependent endocytosis of virus by host cell (biological process, GO:0075512)
- env: involved in, ISS

fusion of virus membrane with host plasma membrane (biological process, GO:0019064)
- env: involved in, ISS

membrane hyperpolarization (biological process, GO:0060081)
- tat: involved in, IDA PMID:17202348

negative regulation of cellular respiration (biological process, GO:1901856)
- tat: involved in, IDA PMID:17202348

negative regulation of glycoprotein biosynthetic process (biological process, GO:0010561)
- nef: involved in, IDA PMID:8095017

positive regulation of protein localization to nucleus (biological process, GO:1900182)
- tat: involved in, IDA PMID:22219277

regulation of T cell activation (biological process, GO:0050863)
- nef: involved in, NAS PMID:10748182

regulation of calcium-mediated signaling (biological process, GO:0050848)
- nef: involved in, IDA PMID:10748182; involved in, IC PMID:15632291

symbiont-mediated suppression of host antigen processing and presentation of peptide antigen via MHC class I (biological process, GO:0046776)
- nef: involved in, IDA PMID:10823877

symbiont-mediated suppression of host apoptosis (biological process, GO:0033668)
- nef: involved in, IDA PMID:11689886

symbiont-mediated suppression of host innate immune response (biological process, GO:0052170)
- nef: involved in, IDA in interaction with taxon 9544 PMID:2032289

viral gene expression (biological process, GO:0019080)
- tat: involved in, IEP PMID:10206951; involved in, IEP PMID:21752913

viral life cycle (biological process, GO:0019058)
- nef: involved in, EXP PMID:9351809; involved in, IDA PMID:2032289

viral protein processing (biological process, GO:0019082)
- env: involved in, ISS

viral release from host cell (biological process, GO:0019076)
- vpu (Protein Vpu): involved in, IDA PMID:20529266

virion attachment to host cell (biological process, GO:0019062)
- env: involved in, ISS
